Organism: Mus musculus
Source: miEAA, GO Annotations indirect mature

microRNAs (68):
mmu-miR-466k, mmu-miR-3471, mmu-miR-592-5p, mmu-miR-3110-5p, mmu-miR-302d-3p, mmu-miR-141-3p, mmu-miR-1199-5p, mmu-miR-20a-5p, mmu-miR-17-5p, mmu-miR-5114, mmu-miR-30e-5p, mmu-miR-181a-5p, mmu-miR-3085-3p, mmu-miR-466l-5p, mmu-miR-669n, mmu-miR-324-3p, mmu-miR-3473d, mmu-miR-295-3p, mmu-miR-291a-5p, mmu-miR-374b-5p, mmu-miR-875-3p, mmu-miR-223-3p, mmu-miR-1966-5p, mmu-miR-344e-3p, mmu-miR-466d-5p,
mmu-miR-1194, mmu-miR-93-5p, mmu-miR-122-5p, mmu-miR-5127, mmu-miR-883b-5p, mmu-miR-19b-3p, mmu-miR-105, mmu-miR-344d-3p, mmu-miR-150-5p, mmu-miR-3077-3p, mmu-miR-5125, mmu-miR-425-5p, mmu-miR-106a-5p, mmu-miR-669d-5p, mmu-miR-1943-5p, mmu-miR-741-3p, mmu-miR-302b-3p, mmu-miR-466i-5p, mmu-miR-369-3p, mmu-miR-3064-5p, mmu-miR-106b-5p, mmu-miR-3475-3p, mmu-miR-3079-5p, mmu-miR-294-3p, mmu-miR-291b-3p,
mmu-miR-301b-3p, mmu-miR-20b-5p, mmu-miR-674-5p, mmu-miR-410-3p, mmu-miR-291a-3p, mmu-miR-3104-3p, mmu-let-7b-5p, mmu-miR-200a-3p, mmu-miR-291b-5p, mmu-miR-136-5p, mmu-miR-124-3p, mmu-miR-34b-5p, mmu-miR-149-5p, mmu-miR-340-5p, mmu-miR-5133, mmu-miR-880-3p, mmu-miR-692, mmu-miR-302a-3p

microRNA set: protein phosphatase regulator activity (GO:0019888)
